microRNA set: KCNA4
Species: Homo sapiens
Database: miEAA, miRTarBase mature

microRNAs (10):
- hsa-miR-3941
- hsa-miR-3682-5p
- hsa-miR-329-3p
- hsa-miR-8485
- hsa-miR-335-5p
- hsa-miR-362-3p
- hsa-miR-603
- hsa-miR-4789-5p
- hsa-miR-4789-3p
- hsa-miR-377-3p
